Organism: Mus musculus
Source: Alliance of Genome Resources disease annotations
Evidence codes: IEA electronic annotation; TAS traceable author statement

Associated genes (2):
- Abcc6 (ATP-binding cassette, sub-family C member 6): implicated via orthology, IEA based on ABCC6 (Hsa), abcc6a (Dre)
- Enpp1 (ectonucleotide pyrophosphatase/phosphodiesterase 1): implicated, TAS (Enpp1<asj-2J>) PMID:25479107; TAS (Enpp1<asj>) PMID:23798568 | implicated via orthology, IEA based on ENPP1 (Hsa), enpp1 (Dre)

Disease: arterial calcification of infancy
A vascular disease that is characterized by generalized calcification of the arterial internal elastic lamina, leading to rupture of the lamina and occlusive changes in the tunica intima with stenosis and decreased elasticity of the vessel wall.
Identifier: DOID:0050644
Synonyms: GACI; generalized arterial calcification in infancy; generalized arterial calcification, of infancy; idiopathic infantile arterial calcification; IIAC; infantile arteriosclerosis
Parent terms: is a artery disease; is a Vascular Calcification
